# cellular response to cortisol stimulus

Organism: Gallus gallus
Source: Gene Ontology annotations
Aspect: biological process
Evidence codes: IEA electronic annotation

Any process that results in a change in state or activity of a cell (in terms of movement, secretion, enzyme production, gene expression, etc.) as a result of a cortisol stimulus. Cortisol is the major natural glucocorticoid synthesized in the zona fasciculata of the adrenal cortex; it affects the metabolism of glucose, protein, and fats and has appreciable mineralocorticoid activity. It also regulates the immune system and affects many other functions.

Genes annotated directly (1):
- KLF9 (Kruppel like factor 9): involved in, IEA

Identifier: GO:0071387
Synonyms: cellular response to hydrocortisone stimulus
Parent terms: is a response to cortisol; is a cellular response to glucocorticoid stimulus; is a cellular response to alcohol; is a cellular response to ketone
